# ETV3

Organism: Homo sapiens
Source: miEAA, NPInter mature

microRNAs (27):
hsa-miR-144-3p, hsa-miR-1537-3p, hsa-miR-182-3p, hsa-miR-187-3p, hsa-miR-18b-3p, hsa-miR-1913, hsa-miR-2052, hsa-miR-221-3p, hsa-miR-222-3p, hsa-miR-297, hsa-miR-30a-3p, hsa-miR-30b-3p, hsa-miR-30c-1-3p, hsa-miR-30d-3p, hsa-miR-30e-3p, hsa-miR-3149, hsa-miR-324-3p, hsa-miR-340-3p, hsa-miR-369-3p, hsa-miR-4267, hsa-miR-4268, hsa-miR-548l, hsa-miR-548v, hsa-miR-567, hsa-miR-568,
hsa-miR-655-3p, hsa-miR-675-3p
